Bardet-Biedl syndrome 17
Homo sapiens, GenCC gene-disease validity submissions

Identifier: MONDO:0014445

Genes (1):
- LZTFL1 (leucine zipper transcription factor like 1): moderate (autosomal recessive, Ambry Genetics); strong (autosomal recessive, Labcorp Genetics (formerly Invitae)) PMID:17163542 PMID:22510444; strong (autosomal recessive, G2P) PMID:22510444 PMID:23692385; strong (autosomal recessive, PanelApp Australia) PMID:22072986 PMID:22510444
